Organism: Arabidopsis thaliana
Source: Gene Ontology annotations
Aspect: biological process
Evidence codes: IMP mutant phenotype

Genes annotated directly (2):
- ABO1 (IKI3 family protein): acts upstream of or within, IMP PMID:20836892
- DRL1: acts upstream of or within, IMP PMID:20836892

GO term: 5-carbamoylmethyl uridine residue modification
The chemical reactions and pathways involving the addition of a 5-carbamoylmethyl group to a uridine residue in RNA.
Identifier: GO:0080178
Parent terms: is a tRNA methylation
